Organism: Homo sapiens
Source: Enrichr library Enrichr Users Contributed Lists 2020
Set type: gene lists contributed by users
Resource: https://maayanlab.cloud/Enrichr

Genes (53):
ABCB6 AKAP1 ANGEL2 ATP6V1C1 ATXN2 BCL7B CBR1 CCP110 CCPG1 CDC5L CNIH1 COQ8B DOCK1 DUSP16 EHD3 ENOPH1 FAM171A1 FBXO9 FITM2 FOXRED1 FRRS1L GNB5 GRB14 GTPBP3 HDHD3
HMGN3 IGSF9B KIF13A KLHL12 KLHL22 LCOR LMNB1 LRP6 LRRC8C MAT2B MED1 MYO1E NAA60 PI4KB POR PTBP1 RFT1 SLC25A25 SMIM8 SNX6 TDRD7 TIA1 TNFAIP1 TRMT1L TSC1
TSFM ZFP1 ZHX3

Set: lengthened laminB1 over
